microRNA set: PLCXD2-AS1
Species: Homo sapiens
Database: miEAA, NPInter mature

microRNAs (1):
- hsa-miR-205-5p
